GO term: glucose 6-phosphate:phosphate antiporter activity
Species: Homo sapiens
Database: Gene Ontology annotations
Description: Enables the transfer of a solute or solutes from one side of a membrane to the other according to the reaction: glucose 6-phosphate(out) + phosphate(in) = glucose 6-phosphate(in) + phosphate(out).
Identifier: GO:0061513
Synonyms: glucose 6-phosphate:inorganic phosphate antiporter activity
Parent terms: is a glucose-6-phosphate transmembrane transporter activity; is a hexose-phosphate:phosphate antiporter activity
Aspect: molecular function
Evidence codes: EXP inferred from experiment; IBA biological aspect of ancestor; IDA direct assay; IEA electronic annotation; TAS traceable author statement

Genes annotated directly (3):
- SLC37A1 (solute carrier family 37 member 1): enables, EXP PMID:21949678; IDA PMID:21949678; IEA; IBA
- SLC37A2 (solute carrier family 37 member 2): enables, EXP PMID:21949678; IDA PMID:21949678; IEA; IBA
- SLC37A4 (solute carrier family 37 member 4): enables, EXP PMID:10026167; EXP PMID:18337460; IDA PMID:18337460; IDA PMID:21949678; 3 more

Shown not to apply (1):
- SLC37A3 (solute carrier family 37 member 3): enables, IDA PMID:21949678
